# menadione

Organism: Homo sapiens
Source: DSigDB
Evidence: approved drug, PubChem bioassay activity

Targets (34):
- DRD3 (dopamine receptor D3)
- GSTO1 (glutathione S-transferase omega 1)
- CYP2C19 (cytochrome P450 family 2 subfamily C member 19): Potency 2.5119 uM
- AR (androgen receptor): Potency 30.6379 uM
- AOX1 (aldehyde oxidase 1): IC50 0.2 uM
- CDC25B (cell division cycle 25B): IC50 3.38 uM
- GAPDH (glyceraldehyde-3-phosphate dehydrogenase)
- TP53 (tumor protein p53): Potency 10.0 uM; Potency 25.1189 uM; Ratio Potency (uM) 33.4915 uM; Potency 38.5708 uM
- PLIN5 (perilipin 5): IC50 9.468 uM
- NFE2L2 (NFE2 like bZIP transcription factor 2): Potency 9.4384 uM; Ratio Potency (uM) 9.9977 uM
- CFTR (CF transmembrane conductance regulator)
- TDP1 (tyrosyl-DNA phosphodiesterase 1): Potency 4.6109 uM; Potency 8.1995 uM; Potency 20.5962 uM
- CDC25C (cell division cycle 25C): IC50 18.8 uM; IC50 19.0 uM
- PLIN1 (perilipin 1): IC50 7.895 uM
- ATXN2 (ataxin 2): Potency 10.0 uM
- PPARD (peroxisome proliferator activated receptor delta): Potency 33.4889 uM
- ESR1 (estrogen receptor 1): ER Potency (uM) 28.1796 uM; Potency 29.8493 uM
- NQO1 (NAD(P)H quinone dehydrogenase 1): Km 1.2 uM
- MAOA (monoamine oxidase A): Ki 26.0 uM
- ALDH1A1 (aldehyde dehydrogenase 1 family member A1): Potency 14.1254 uM
- MAOB (monoamine oxidase B): Ki 0.4 uM
- IDO1 (indoleamine 2,3-dioxygenase 1): IC50 1.0 uM
- CYP2D6 (cytochrome P450 family 2 subfamily D member 6 (gene/pseudogene)): Potency 7.9433 uM
- GSR (glutathione-disulfide reductase): Ki 12.1 uM; Ki 16.1 uM; Km 31.2 uM
- ABHD5 (abhydrolase domain containing 5, lysophosphatidic acid acyltransferase): IC50 7.895 uM; IC50 9.468 uM
- CYP19A1 (cytochrome P450 family 19 subfamily A member 1): Potency 19.3312 uM
- VDR (vitamin D receptor): Potency 3.5481 uM; Potency 7.9433 uM
- PTGER2 (prostaglandin E receptor 2)
- MAPT (microtubule associated protein tau): Potency 5.0119 uM; Potency 15.8489 uM
- HBB (hemoglobin subunit beta): Potency 12.5893 uM
- BLM (BLM RecQ like helicase): Potency 17.7828 uM
- AHR (aryl hydrocarbon receptor): AhR Potency (uM) 5.30804 uM; Potency 6.6824 uM; AhR Potency (uM) 17.2289 uM; Potency 24.3365 uM
- ABCB1 (ATP binding cassette subfamily B member 1)
- CYP1A2 (cytochrome P450 family 1 subfamily A member 2)
